Organism: Homo sapiens
Source: ChEA3 tissue library, all tissues
Content: genes co-expressed with the factor in samples of this tissue

Co-expressed genes (300):
TRAJ54, TAS2R3, RP11-1J11.1, TRAV41, PHB1P13, TRBJ1-1, RPS10P18, SLC16A1, RP13-977J11.5, RP11-56B16.2, RP11-356I18.1, LYAR, TUBB3P1, SEPHS1, PPIAP30, TRBV4-1, LSM6P2, LRRC63, USP44, RCC2, PHC1, PPRC1, SERBP1, TRIM71, RP1-200G19.1,
L1TD1, MCM3, MUSK, AKIRIN1, SLC7A3, ZBTB2, AC005786.3, RPL11P5, NUP205, ILF3, TERF1, PODXL, ANAPC1, VRTN, TERF1P4, SYNCRIP, DNMT3B, HEATR1, NPM1, NUP153, XRCC5, TSR1, LIN28A, POU5F1, RP11-22B23.1,
NAA11, POLR3G, RP5-994D16.12, GNGT2, C13orf42, CDC25A, BUB1B, JARID2, PARG, RP11-77K12.5, SALL2, AMMECR1, CNMD, CDCA2, GRWD1, KRT18P41, URB2, RP4-682C21.2, RP3-340B19.5, GARS1, ICE1, MDN1, RP1-161C16.1, HAPLN3, TENT5B,
DDX54, ZSCAN10, NASP, RP11-106J23.1, SDR42E2, PTBP1, RP11-484D2.3, HNRNPAB, LRPPRC, MYRIP, BLM, ZNF281, PHF13, LMNB1, PASK, PARP1, HNRNPF, MSH2, DDX21, RBM12, SLC39A10, ZFP42, XPO1, SFRP2, HHLA1,
HNRNPA2B1, G3BP1, UGP2, RRAS2, SUPT16H, IPO5, RP11-307L3.2, SLC38A1, USP48, PSIP1, ATRIP, APELA, CYP2S1, NDC1, TSNAX-DISC1, CSE1L, BEND4, SSRP1, RP11-193F5.4, RBPMS2, NOB1, CHAF1A, RP11-306I1.1, EIF5A2P1, KDM1A,
PDCD11, DHX15, CAD, RP3-403A15.1, NLN, GPC4, SRSF1, PCNA, ABCE1, RP11-323I15.2, SLC7A1, NSD1, TMEM270, SMARCC1, TRIM28, NLE1, PSAT1, EIF3A, CLDN6, EIF3B, PPP1R2P1, PPM1G, DSCC1, ZNF687, SPRTN,
HNRNPM, SNX19P3, NUDT21, NUP50, AP000654.5, IGF2BP1, GTF3C4, HSPD1, HNRNPA1, STARD7, ZNF576, WDHD1, NOP2, ERCC6L, CFAP298, DNMT1, LARGE2, MCM4, TXLNG, ITM2A, KIF20B, NLGN4X, NAA50, ARID3B, RP11-443P15.2,
DKC1, JADE1, AC139085.2, IARS1, DIDO1, FUS, ABHD12B, PAICS, HNRNPA3, ZNF614, GEMIN5, CRIPTO, IGF2BP3, SPAG5, MTHFD2, MCM5, CDCA5, ATXN7L1, CCT6A, RRS1, CBX2, ESPL1, LARP1, DDX12P, HNRNPC,
LRRK1, ZNF335, PLK4, CCT3, PRDM14, SKA3, RRP1B, SRRT, PHF14, FZD7, TAF4B, MYBBP1A, ARHGAP11A, TARS1, TRMT1, SFPQ, CH507-9B2.1, PSME3, PHC1P1, MEX3C, ZNF732, RPL21P116, TICRR, ESRP1, CHERP,
ZNF319, AC066692.3, ETF1, CDCA7L, PHGDH, GNL2, PRCC, NCAPG, YARS1, CLYBL, DHX37, NKAPP1, SCGB3A2, QSER1, NCAPG2, PHRF1, SIRT1, DHX9, MCM2, HNRNPD, HNRNPU, CCZ1, NOLC1, SOHLH2, PPP4R3A,
LIN28B, KPNB1, HSPA9, FRAS1, CHTOP, EWSR1, MARS2, DDX18, POM121, SREK1, RP11-941H19.2, TCF3, PROSER1, NONO, GIN1, CPSF7, NUP54, CDKN2AIP, ZNF792, PPAT, PRPF40A, DPPA4, HASPIN, THAP7, TACC3,
RFC3, GIMAP2, NOD1, XPOT, PABPC4, ZNF589, BOD1, RAN, SAE1, TWNK, PDE7A, STK35, CCNA2, CDC6, DLGAP5, ENTR1, UBR5, TEAD4, ABCF1, BUB1, RIF1, AVEN, EEF1A1, AC018865.5, CNOT1

Transcription factor: ZNF202 (zinc finger protein 202)
